Organism: Xenopus tropicalis
Source: Gene Ontology annotations
Aspect: biological process
Evidence codes: IBA biological aspect of ancestor; IEA electronic annotation

Genes annotated directly (2):
- yju2 (YJU2 splicing factor homolog): acts upstream of or within, IEA
- xab2 (XPA binding protein 2): involved in, IBA

GO term: generation of catalytic spliceosome for first transesterification step
Formation of a catalytic spliceosome complex ready to perform the first splicing reaction. This occurs by an ATP-dependent conformational change of the pre-catalytic spliceosome.
Identifier: GO:0000349
Synonyms: formation of catalytic spliceosome for first transesterification step
Parent terms: is a protein-RNA complex assembly; part of spliceosomal conformational changes to generate catalytic conformation
